# HP_ABNORMALITY_OF_THE_TONSILS

Organism: Homo sapiens
Source: MSigDB 2026.2.Hs, Human Phenotype Ontology

Abnormality of the tonsils. An abnormality of the tonsils. [https://orcid.org/0000-0002-0736-9199]

Members (46):
- SEC61A1 (SEC61 translocon subunit alpha 1)
- FLNA (filamin A)
- CD40LG (CD40 ligand)
- IL2RA (interleukin 2 receptor subunit alpha)
- ABCA1 (ATP binding cassette subfamily A member 1)
- MYO5A (myosin VA)
- BTK (Bruton tyrosine kinase)
- DCLRE1C (DNA cross-link repair 1C)
- SCNN1B (sodium channel epithelial 1 subunit beta)
- GP1BB (glycoprotein Ib platelet subunit beta)
- SCNN1A (sodium channel epithelial 1 subunit alpha)
- PIK3R1 (phosphoinositide-3-kinase regulatory subunit 1)
- ELANE (elastase, neutrophil expressed)
- RREB1 (ras responsive element binding protein 1)
- TOP2B (DNA topoisomerase II beta)
- RIPK1 (receptor interacting serine/threonine kinase 1)
- JMJD1C (jumonji domain containing 1C)
- PIK3CA (phosphatidylinositol-4,5-bisphosphate 3-kinase catalytic subunit alpha)
- ZBTB7A (zinc finger and BTB domain containing 7A)
- CYBC1 (cytochrome b-245 chaperone 1)
- IL2RG (interleukin 2 receptor subunit gamma)
- ADAMTSL2 (ADAMTS like 2)
- LTBP3 (latent transforming growth factor beta binding protein 3)
- IGKC (immunoglobulin kappa constant)
- TBK1 (TANK binding kinase 1)
- IRF4 (interferon regulatory factor 4)
- IDUA (alpha-L-iduronidase)
- RSPRY1 (ring finger and SPRY domain containing 1)
- SCNN1G (sodium channel epithelial 1 subunit gamma)
- C3 (complement C3)
- IGHG2 (immunoglobulin heavy constant gamma 2 (G2m marker))
- MPEG1 (macrophage expressed 1)
- BLM (BLM RecQ like helicase)
- UFD1 (ubiquitin recognition factor in ER associated degradation 1)
- HIRA (histone cell cycle regulator)
- FBN1 (fibrillin 1)
- TBX1 (T-box transcription factor 1)
- TRAF3 (TNF receptor associated factor 3)
- CA2 (carbonic anhydrase 2)
- SEC24C (SEC24 homolog C, COPII component)
- ARVCF (ARVCF delta catenin family member)
- COMT (catechol-O-methyltransferase)
- AKT2 (AKT serine/threonine kinase 2)
- HIVEP2 (HIVEP zinc finger 2)
- PIK3CD (phosphatidylinositol-4,5-bisphosphate 3-kinase catalytic subunit delta)
- ADA (adenosine deaminase)

Exact source: HP:0100765
